Organism: Homo sapiens
Source: Enrichr library lncHUB lncRNA Co-Expression
Set type: genes whose expression correlates most with the named gene across public RNA-seq samples
Resource: https://amp.pharm.mssm.edu/lnchub/

Genes (100):
ADAM30, ALKBH5, ANKRD30BL, ASCL1, ASXL3, BECN2, C20orf173, CATSPER4, CBLL2, CCT8L2, CDCP2, CIMAP1A, DEFB116, DUSP21, GRP, GSTT4, IFNA4, IQCF2, ITGB1BP2, KRTAP6-3, MAPK7, MGAT4D, MRGPRG, MYOCD, NT5M,
OR10AG1, OR10C1, OR10G3, OR10K1, OR10K2, OR10W1, OR12D3, OR13C8, OR14J1, OR1A1, OR1A2, OR1K1, OR1N2, OR1S1, OR1S2, OR2B11, OR2F2, OR2M7, OR2T27, OR2T3, OR2T34, OR2T7, OR2Z1, OR4C12, OR4C5,
OR4D11, OR4D5, OR4D9, OR4X1, OR51A4, OR51V1, OR52B2, OR52M1, OR5BS1, OR5C1, OR5W2, OR6C65, OR6K6, OR6Q1, OR6S1, OR6Y1, OR8B12, OR8H2, OR8K1, OR8U3, OR9Q1, PRAMEF18, RIMKLA, SLC36A3, TAS2R16,
TAS2R39, TMC2, TMEM11, TOP3A, USP17L11, USP17L12, USP17L13, USP17L18, USP17L19, USP17L20, USP17L21, USP17L22, USP17L23, USP17L24, USP17L25, USP17L26, USP17L27, USP17L28, USP17L29, USP17L30, USP17L5, VWDE, ZCCHC13, ZIM3, ZNF18

Gene list: CNTNAP2-AS1
